Infantile refsum disease
Homo sapiens, Enrichr library Jensen DISEASES

Set type: genes associated with a disease
Resource: http://diseases.jensenlab.org/

Genes (18):
- ABITRAM (actin binding transcription modulator)
- CAT (catalase)
- GNPAT (glyceronephosphate O-acyltransferase)
- HSD17B4 (hydroxysteroid 17-beta dehydrogenase 4)
- MID1 (midline 1)
- PEX10 (peroxisomal biogenesis factor 10)
- PEX12 (peroxisomal biogenesis factor 12)
- PEX13 (peroxisomal biogenesis factor 13)
- PEX16 (peroxisomal biogenesis factor 16)
- PEX2 (peroxisomal biogenesis factor 2)
- PEX26 (peroxisomal biogenesis factor 26)
- PEX3 (peroxisomal biogenesis factor 3)
- PEX5 (peroxisomal biogenesis factor 5)
- PEX6 (peroxisomal biogenesis factor 6)
- PEX7 (peroxisomal biogenesis factor 7)
- PHEX (phosphate regulating endopeptidase X-linked)
- PHYH (phytanoyl-CoA 2-hydroxylase)
- SLC25A17 (solute carrier family 25 member 17)
